Transverse facial cleft
Homo sapiens, Human Phenotype Ontology gene annotations

A horizontal cleft of the face, varying from slight widening of the mouth, to a cleft extending to the ear.

Identifier: HP:0100731
Synonyms: Lateral facial cleft
Parent terms: is a Tessier cleft; is a Abnormality of mouth shape

Genes with this phenotype in their diseases (1):
- SF3B2 (splicing factor 3b subunit 2): craniofacial microsomia 1 (OMIM:164210, 3/8)
